Potocki-Shaffer syndrome
Homo sapiens, Enrichr library Rare Diseases AutoRIF ARCHS4 Predictions

Set type: genes associated with a disease
Resource: https://amp.pharm.mssm.edu/geneshot/

Genes (200):
ABL1 ACIN1 ADAMTS7 ADCY6 ADGRL1 AFDN AFF4 AKT1 ANKRD52 AP2B1 AP3D1 APP ARHGAP35 ATN1 ATP2A2 ATXN2L ATXN7L3 B4GALNT4 BAG6 BLTP2 BTBD2 CAPRIN1 CARM1 CCAR2 CDC42BPB
CDK16 CELSR2 CHD3 CHD4 CHERP CIC CKAP5 CNOT1 CNOT12 CNOT3 CPSF1 CPSF7 CSDE1 CSNK1E CTNND1 DAB2IP DAG1 DBN1 DCHS1 DCTN1 DDB1 DDR1 DDX17 DIDO1 DVL3
DYNC1H1 DYNLL2 EEF2 EHMT2 EIF3B EIF4G1 EIF4H EP400 EPHB4 ERF FAM168A FAM168B FBXL19 FIGNL2 FKBP4 FSCN1 FUBP3 FUS GANAB GCN1 GDI1 GLYR1 GNB1 GPR107 GTF2I
GTF2IP4 GTF3C1 HCFC1 HDLBP HIRA HNRNPA3 HNRNPK HNRNPL HNRNPU HNRNPUL1 HNRNPUL2 HTT HUWE1 HYOU1 IGSF3 ILF3 INCENP INPPL1 INTS1 KDM3B KDM4A KDM5C KHDRBS1 KHSRP KLC2
LARP1 LDB1 LLGL1 LMNB1 LMNB2 LSM14B MARCKSL1 MAST2 MAZ MBTPS1 MCM3AP MEGF8 MLEC MLLT1 MPRIP MTA1 MTCL2 MTOR MYH10 NACC1 NELFB NEO1 NEURL4 NFE2L1 NLGN2
NONO NOP9 NSD1 NSD2 NUMA1 NUP205 PANK3 PBX2 PIK3R2 PIP5K1A PLCG1 PLXNA1 POLR2A POM121 PPP5C PRKCSH PRPF19 PRPF8 PRR12 PRRC2A PRRC2B PTBP1 PTK7 PTMS PTOV1
PTPA PTPRS RAD23B RAI1 RCC2 RCOR2 RNF40 SBF1 SCAF1 SCRIB SEC16A SELENON SETD5 SFPQ SIN3B SMARCA4 SMARCD1 SMG5 SNRNP200 SPTAN1 SREBF2 SRRM2 SSRP1 STRN4 SUPT6H
SYNGAP1 TAF15 TAOK2 TCF20 TCF3 TEAD2 TNPO2 TOMM20 TOP2B TRIM28 TRRAP U2AF2 UBA1 UBFD1 UBQLN1 UBQLN4 UBR4 UBTF UPF1 USP5 VAV2 YWHAG ZBTB12 ZC3H7B ZNF664
